Ribosome: EIF
Caenorhabditis elegans, WormCat

Genes (60):
C03H5.5, C37C3.2, cif-1, drr-2, eef-1A.1, eef-1A.2, eef-1B.1, eef-1B.2, eef-1G, eef-2, eftu-2, egl-45, eif-1, eif-1.A, eif-2A, eif-2alpha, eif-2Balpha, eif-2Bbeta, eif-2Bdelta, eif-2Bepsilon, eif-2beta, eif-2Bgamma, eif-2D, eif-2gamma, eif-3.B,
eif-3.C, eif-3.D, eif-3.E, eif-3.F, eif-3.G, eif-3.H, eif-3.I, eif-3.J, eif-3.K, eif-3.L, eif-4A3, eif-6, F33D11.10, F52C12.2, F57B9.3, gcn-2, H05C05.1, ife-1, ife-2, ife-3, ife-4, ife-5, ifet-1, iff-1, iff-2,
iffb-1, ifg-1, inf-1, rpl-42, T16G1.9, Y38E10A.8, Y41C4A.9, Y6B3B.9, ZC443.3, ZK856.11
